PAF1
Homo sapiens, Harmonizome dataset Pathway Commons Protein-Protein Interactions

Paf1, RNA polymerase II associated factor, homolog (S. cerevisiae). This gene encodes a subunit of the polymerase associated factor (PAF1) complex. The PAF1 complex interacts with RNA polymerase II and plays a role in transcription elongation as well as histone modifications including ubiquitylation and methylation. Alternatively spliced transcript variants encoding multiple isoforms have been observed for this gene. [provided by RefSeq, Feb 2012] (NCBI Entrez Gene Database, 54623)

Link: http://www.ncbi.nlm.nih.gov/gene/54623
Set type: interacting protein
Association: protein-protein associations from low-throughput or high-throughput protein-protein interaction data
Measurement: association by data aggregation

Genes (66):
CHD1 FXR2 POLR2A SYMPK MLLT3 NR2F6 CDC73 ARFGEF2 CHAF1A CSNK2A2 CIAO1 SMARCAL1 SUPT16H RUVBL2 SKIC8 NUP98 CPSF1 FIP1L1 UBE2E1 HNF4A RNF40 PTPN11 ACTA2 MSL1 DNMT3A
DNMT3B MYH14 HSPA14 CPSF3 SSRP1 POLR2F KAT8 H3C2 UBC PSMA3 CSTF3 CSTF2 SKIC2 ENO1 XRCC5 RUVBL1 TULP3 ZC3H4 CSNK2A1 RTF1 MDC1 MSL3 CPSF2 CTR9 URI1
MYH9 KMT2A MDM2 SOX2 SKIC3 TCEA1 PFDN2 RNF20 LEO1 H1-2 POLR2E CDK9 STAP1 CHUK MSL2 MLLT1
